absent stapes head
Mus musculus, Mouse Genome Informatics, Mammalian Phenotype annotations of single-gene genotypes

missing the concave portion of the stapes, located on top of the neck, which articulates with the lenticular process of the long limb of the incus through the incudostapedial joint

Identifier: MP:0030403
Synonyms: absent caput stapedis; absent stapedial head
Parent terms: is a abnormal stapes head morphology

Genes whose perturbation gives this phenotype (1):
- Fgfr1 (fibroblast growth factor receptor 1): Fgfr1<Hspy>/Fgfr1<+> PMID:15630379
